Organism: Mus musculus
Source: MSigDB 2026.2.Mm, Mammalian Phenotype Ontology

Members (12):
Atp11c Bcl3 Blnk Dock2 Ikzf1 Nedd9 Nlrp1a Pax5 Pik3r1 Ptprc Tlr8 Zeb1

Set: MP_DECREASED_B_1B_CELL_NUMBER
reduced number of the B-1 B cell subset not bearing the CD5 surface marker, but having other phenotypic attributes of a B-1 B cell
Exact source: MP:0008170
